# thyroid epithelial cell

Organism: Homo sapiens
Source: Harmonizome dataset TISSUES Text-mining Tissue Protein Expression Evidence Scores
Set type: tissue
Association: protein-tissue associations from automated text-mining of biomedical literature
Measurement: association by text-mining

An epithelial cell lining the thyroid follicle. (BRENDA Tissue and Enzyme Source Ontology, BTO_0003736)

Genes (218):
TG, TSHR, SLC5A5, TPO, PAX8, SLC26A4, NKX2-1, RET, SLC5A8, FASLG, IGF1, DUOX1, FOXE1, CCND3, DUOX2, TGFB1, CXCL10, CALCA, ICAM1, ADAT2, PTCH1, DIO1, IL1A, CAPS, IL1B,
INS, RHPN2, UGT1A7, TXNDC11, LRP2, UGT1A10, UGT1A8, UGT1A5, UGT1A1, UGT1A4, DUOXA2, UGT1A9, GNAS, CHST14, ERP29, HLA-DRB1, DUOXA1, ADCY2, PTTG1IP, UGT1A6, LGALS3, FLNB, CDK4, PRSS3, TNFSF10,
AKT1, IFNA1, TP53, HRAS, PCNA, LHPP, GJB1, PPARG, NKX2-4, TNF, RALGDS, CANX, CD4, CDH1, HLA-B, CCND1, HLA-C, THRB, PRDX5, CXCL9, CDKN1B, IL6, TXN, HSP90B1, NTRK1,
DDA1, DECR1, IYD, TRH, RAP1GAP, CXCL11, PCDHA1, SELENOS, HLA-DMA, TSHB, SLC16A2, PTEN, BAX, SST, RAP1B, CRELD2, ADGRE5, TSPYL1, CXCR3, TFCP2L1, SMAD2, SIL1, FOS, NOB1, P4HB,
GJA1, UGT1A3, LRPAP1, BCL2L1, HLA-DMB, CDKN1A, THBS1, SMAD4, UACA, IL2, ZHX2, NIM1K, TXNRD2, NXT1, VEGFA, CD40, RPL37, MET, RAB5A, KCNE2, SNAI3, CTNS, SMAD7, SNX2, HHEX,
TF, DNAH8, PTTG1, CTSB, GADD45A, FGF12, RABEP1, ADM2, SSX2IP, ACTG1, FGF1, CD58, RESP18, ANPEP, SLC26A2, TCIM, TJP1, FN1, AKAP8, S100A4, DPP7, INSL3, MTOR, MIR130B, ELK3,
GPX3, PRKACB, KLHL21, CDK2, TPCN1, CASP8, GHSR, NOX4, TRIB2, NRAS, SLC15A2, H2BC10, H2BC6, RAP2A, PCSK2, KRAS, CDH16, PSMC6, AJUBA, SMAD3, H2BC8, A1CF, PSME3, MYC, IARS1,
RPL4, VCAM1, INSR, IL16, GRIK4, TSPYL2, CTSS, PLGLB1, CCL2, MAL2, CASP3, CD44, PDGFC, RPL7, FGF2, STAT3, CALM2, CALM3, CALM1, CFTR, GPX7, DMBX1, CLTB, PPIC, RAP1A,
CDKN2A, SLC52A3, CREB1, PTH, KRT18, CTSH, TM4SF1, NCOR1, SLC16A8, HLA-DRB4, BRAF, NPPA, TRAC, GAPDH, RPS6KB1, IL17RA, AK6, CAV1
